Organism: Homo sapiens
Source: Enrichr library Rare Diseases GeneRIF Gene Lists
Set type: genes associated with a disease
Resource: https://www.ncbi.nlm.nih.gov/gene/about-generif

Genes (21):
SPTLC1 MPZ MYBPH GJB1 DCTN1 AARS1 PRPS1 MFN2 HK1 HARS1 HINT1 NDRG1 LITAF GARS1 PDK3 DNM2 NEFL DGAT2 PMP22 GDAP1 YARS1

Set: Inherited peripheral neuropathy
